gga-miR-7445-5p
Gallus gallus, miRDB v6.0

Method: targets predicted by MirTarget, scored from 50 to 100; a score above 80 is most likely real

Predicted targets, score 80 to 90 (103):
- ESCO1 (establishment of sister chromatid cohesion N-acetyltransferase 1)
- ZMYND8 (zinc finger MYND-type containing 8)
- ONECUT2 (one cut homeobox 2)
- EPAS1 (endothelial PAS domain protein 1)
- PNISR (PNN interacting serine and arginine rich protein)
- SEC14L5 (SEC14 like lipid binding 5)
- IL31RA (interleukin 31 receptor A)
- ARHGAP21 (Rho GTPase activating protein 21)
- CCT2 (chaperonin containing TCP1 subunit 2)
- TTC7B (tetratricopeptide repeat domain 7B)
- ETNK1 (ethanolamine kinase 1)
- PRICKLE1 (prickle planar cell polarity protein 1)
- PPP1CB (protein phosphatase 1 catalytic subunit beta)
- NF1 (neurofibromin 1)
- UPP1 (uridine phosphorylase 1)
- STBD1 (starch binding domain 1)
- ZAR1L (zygote arrest 1-like)
- HOXA5 (homeobox A5)
- ZNF385B (zinc finger protein 385B)
- DYNC1I2 (dynein cytoplasmic 1 intermediate chain 2)
- PRKX (protein kinase cAMP-dependent catalytic subunit PRKX)
- ATF7IP (activating transcription factor 7 interacting protein)
- NTS (neurotensin)
- RDM1 (RAD52 motif containing 1)
- LRP5 (LDL receptor related protein 5)
- PICALM (phosphatidylinositol binding clathrin assembly protein)
- ITGB8 (integrin subunit beta 8)
- BPNT1 (3'(2'), 5'-bisphosphate nucleotidase 1)
- HCFC2 (host cell factor C2)
- NIPA1 (non imprinted in Prader-Willi/Angelman syndrome 1)
- STON2 (stonin 2)
- DIP2A (disco interacting protein 2 homolog A)
- RC3H2 (ring finger and CCCH-type domains 2)
- TECPR2 (tectonin beta-propeller repeat containing 2)
- SYT4 (synaptotagmin 4)
- XIRP1 (xin actin binding repeat containing 1)
- NCAM1 (neural cell adhesion molecule 1)
- USP25 (ubiquitin specific peptidase 25)
- TM9SF2L (transmembrane 9 superfamily member 2-like)
- PDGFD (platelet derived growth factor D)
- ZDHHC21 (zinc finger DHHC-type containing 21)
- SLAIN2 (SLAIN motif family member 2)
- PPP1R36 (protein phosphatase 1 regulatory subunit 36)
- ASB7 (ankyrin repeat and SOCS box containing 7)
- LHX9 (LIM homeobox 9)
- TMEM106B (transmembrane protein 106B)
- STK11IP (serine/threonine kinase 11 interacting protein)
- NEDD1 (NEDD1 gamma-tubulin ring complex targeting factor)
- TIPIN (TIMELESS interacting protein)
- SNX10 (sorting nexin 10)
- NUMB (NUMB, endocytic adaptor protein)
- PLIN2 (perilipin 2)
- GABRG1 (gamma-aminobutyric acid type A receptor gamma1 subunit)
- MAGOH (mago homolog, exon junction complex core component)
- RPA3 (replication protein A3)
- TOB2 (transducer of ERBB2, 2)
- KCNQ3 (potassium voltage-gated channel subfamily Q member 3)
- INO80D (INO80 complex subunit D)
- BRWD3 (bromodomain and WD repeat domain containing 3)
- GNG4 (G protein subunit gamma 4)
- NLRC5 (NLR family CARD domain containing 5)
- FAM234A (family with sequence similarity 234 member A)
- ATP2A2 (ATPase sarcoplasmic/endoplasmic reticulum Ca2+ transporting 2)
- BRD1 (bromodomain containing 1)
- PELI2 (pellino E3 ubiquitin protein ligase family member 2)
- CCDC6 (coiled-coil domain containing 6)
- DSTN (destrin, actin depolymerizing factor)
- EOGT (EGF domain specific O-linked N-acetylglucosamine transferase)
- SOX5 (SRY-box 5)
- SPAST (spastin)
- KIF20A (kinesin family member 20A)
- GATM (glycine amidinotransferase)
- SALL1 (spalt like transcription factor 1)
- TRPC4AP (transient receptor potential cation channel subfamily C member 4 associated protein)
- CCDC30 (coiled-coil domain containing 30)
- MAFB (MAF bZIP transcription factor B)
- RAB8B (RAB8B, member RAS oncogene family)
- RAB27A (RAB27A, member RAS oncogene family)
- PRKACB (protein kinase cAMP-activated catalytic subunit beta)
- RAB11FIP3 (RAB11 family interacting protein 3)
- DNM1L (dynamin 1 like)
- WDR26 (WD repeat domain 26)
- PLCL1 (phospholipase C like 1)
- DNAJC7 (DnaJ heat shock protein family (Hsp40) member C7)
- SYBU (syntabulin)
- ALDH5A1 (aldehyde dehydrogenase 5 family member A1)
- ABRA (actin binding Rho activating protein)
- PTPRZ1 (protein tyrosine phosphatase, receptor type Z1)
- TPH1 (tryptophan hydroxylase 1)
- PER2 (period circadian clock 2)
- COPB1 (coatomer protein complex subunit beta 1)
- CHCHD3 (coiled-coil-helix-coiled-coil-helix domain containing 3)
- MTA1 (metastasis associated 1)
- RPL22L1 (ribosomal protein L22 like 1)
- FMNL2 (formin like 2)
- EBF2 (EBF transcription factor 2)
- ADAM12 (ADAM metallopeptidase domain 12)
- CHSY3 (chondroitin sulfate synthase 3)
- PROS1 (protein S (alpha))
- PLAU (plasminogen activator, urokinase)
- RAB21 (RAB21, member RAS oncogene family)
- STAG2 (stromal antigen 2)
- GALNT2 (polypeptide N-acetylgalactosaminyltransferase 2)

Predicted targets, score 90 to 100 (62):
ADGB, BCOR, BNC1, CCL35, CDK17, CDYL2, CHN2, CLNK, COL1A2, COL4A2, COL7A1, CTHRC1, DAB1, FECH, FERMT2, FGFR3, FRY, FRYL, GPR174, HIPK3, HNRNPDL, INSYN2B, ITPR3, JAG1, KLHL4,
KMT5B, KSR2, LRP1B, LRRC57, MOV10L1, MPC1L, NEUROD4, NPAS3, NTAN1, PURA, PXK, RALGPS2, RGS1, RGS9BP, RHBDL3, RNPS1, SCOC, SHOC2, SLBP, SLC25A33, SLC39A12, SMARCAL1, SUB1, SVOPL, TCF21,
TMEM273, TPR, TRAF3, UBFD1, UBXN4, UEVLD, USP38, VAPB, YWHAG, YWHAZ, ZNF839, ZSWIM6

Transcript models since retired from RefSeq, score 80 or more (91):
- NM_001031236
- XM_003641125
- XM_003642995
- XM_004935137
- XM_004940362
- XM_004942692
- XM_015275777
- XM_015276165
- XM_015276166
- XM_015277857
- XM_015277863
- XM_015277937
- XM_015277945
- XM_015278509
- XM_015278958
- XM_015280093
- XM_015280248
- XM_015282004
- XM_015282005
- XM_015282006
- XM_015282007
- XM_015282008
- XM_015284813
- XM_015284814
- XM_015284948
- XM_015284958
- XM_015284968
- XM_015285308
- XM_015285434
- XM_015285499
- XM_015285500
- XM_015285501
- XM_015286311
- XM_015286315
- XM_015286320
- XM_015286329
- XM_015286332
- XM_015286338
- XM_015286341
- XM_015286577
- XM_015286823
- XM_015287818
- XM_015287823
- XM_015288652
- XM_015288654
- XM_015289410
- XM_015289557
- XM_015289558
- XM_015289919
- XM_015289920
- XM_015290050
- XM_015290204
- XM_015290218
- XM_015290225
- XM_015290252
- XM_015290287
- XM_015290295
- XM_015290596
- XM_015290919
- XM_015290922
- XM_015290924
- XM_015290931
- XM_015290932
- XM_015290933
- XM_015290934
- XM_015290935
- XM_015290936
- XM_015291975
- XM_015292274
- XM_015293130
- XM_015293374
- XM_015293375
- XM_015293376
- XM_015293377
- XM_015293378
- XM_015294299
- XM_015294706
- XM_015295122
- XM_015296023
- XM_015296701
- XM_015296702
- XM_015298033
- XM_015298034
- XM_015298035
- XM_015298036
- XM_015298037
- XM_015298038
- XM_015298040
- XM_015298041
- XM_015298043
- XM_421376
